Organism: Homo sapiens
Source: miEAA, NPInter mature

microRNAs (3):
- hsa-miR-329-3p
- hsa-miR-342-3p
- hsa-miR-362-5p

microRNA set: NONHSAG033799
